419 min post first-cleavage Ce
Caenorhabditis elegans, WormBase development annotations

The time period encompassing the 419th minute post first cleavage at 20 Centigrade with respect to Sulston's lineage tree.

Identifier: WBls:0000530
Parent terms: is a occurrent; is a C. elegans life stage occurring during comma embryo; part of comma embryo Ce

Genes expressed at this stage: WBPaper00040986 (56):
- alr-1 (Homeobox ARX homolog alr-1)
- ama-1 (DNA-directed RNA polymerase II subunit RPB1)
- attf-4 (AT hook-containing protein attf-4)
- C25D7.10 (TPT domain-containing protein)
- C50F7.5 (Basic proline-rich protein)
- cdc-5L (Cell division cycle 5-like protein)
- ceh-16 (Homeobox protein engrailed-like ceh-16)
- ceh-21 (Homeobox protein ceh-21)
- ceh-41 (Homeobox domain-containing protein)
- ceh-43 (Homeobox domain-containing protein;Homeobox protein ceh-43)
- ceh-6 (Homeobox protein ceh-6)
- cep-1 (Transcription factor cep-1)
- cnd-1 (Neurogenic differentiation factor 1)
- dhhc-10 (Palmitoyltransferase)
- die-1 (C2H2-type domain-containing protein)
- dsl-1 (Delta-like protein dsl-1)
- egl-27 (Egg-laying defective protein 27;GATA-type domain-containing protein)
- egl-5 (Homeobox protein egl-5)
- elt-1 (GATA-type domain-containing protein;Transcription factor elt-1)
- elt-6 (Transcription factor elt-6)
- eor-1 (C2H2-type domain-containing protein;Zinc finger protein)
- F21D5.9 (C2H2-type domain-containing protein)
- fkh-4 (Forkhead box protein fkh-4)
- gadr-1 (pseudo)
- ges-1 (Gut esterase 1)
- glp-1 (glp-1/Notch intracellular domain)
- lin-26 (Transcription factor lin-26)
- lin-39 (Homeobox protein lin-39)
- lsy-27 (Zinc finger protein lsy-27)
- mab-5 (Homeobox protein mab-5)
- madf-10 (MADF domain-containing protein)
- mnm-2 (Zinc finger protein mnm-2)
- moe-3 (CCCH-type zinc finger protein moe-3)
- myrf-2 (Myelin regulatory factor homolog 2, N-terminal)
- nfyb-1 (Nuclear transcription factor Y subunit nfyb-1)
- nhr-171 (Nuclear receptor domain-containing protein)
- nhr-23 (Nuclear hormone receptor family member nhr-23)
- nhr-25 (Nuclear hormone receptor family member nhr-25)
- nhr-49 (NR LBD domain-containing protein;Nuclear hormone receptor family member nhr-49)
- nhr-68 (NR LBD domain-containing protein;Nuclear hormone receptor family member nhr-68)
- nhr-69 (Nuclear hormone receptor family member nhr-69)
- pal-1 (Homeobox protein pal-1)
- pgp-3 (Multidrug resistance protein pgp-3)
- pha-4 (Defective pharyngeal development protein 4)
- R144.3 (C2H2-type domain-containing protein)
- rad-54.L2 (Helicase ARIP4;Helicase ATP-binding domain-containing protein)
- rbm-26 (C3H1-type domain-containing protein;RRM domain-containing protein)
- saeg-2 (Suppressor of activated egl-4 protein 2)
- sdz-28 (BTB domain-containing protein)
- sup-37 (C2H2-type domain-containing protein)
- swsn-7 (ARID domain-containing protein;SWI/SNF chromatin remodeling complex subunit swsn-7)
- tbx-8 (T-box transcription factor tbx-8)
- tps-2 (Alpha,alpha-trehalose-phosphate synthase;Trehalose-6-phosphate phosphatase C-terminal domain-containing protein)
- ttx-3 (LIM/homeobox protein ttx-3)
- unc-130 (Forkhead box protein unc-130)
- zip-8 (bZIP transcription factor 8)
